Organism: Mus musculus
Source: Enrichr library MGI Mammalian Phenotype Level 4 2024
Set type: genes associated with a phenotype
Resource: http://www.informatics.jax.org/

Genes (32):
Il17rc, Timd4, Tbx21, Mefv, Tnfsf13, Vsir, Plcd1, Mir125a, Rnf128, Tsc22d3, Vtcn1, Clec4d, THUMPD3-AS1, Il10rb, Tnfaip8l2, Thbs1, Havcr1, Nlrp3, Il1rn, Nckap1l, Slc33a1, Zap70, Il17ra, Il22, Nfil3,
Dusp22, Gpr15, Clec4n, Bhlhe41, Ifng, Pip4k2c, Tnfaip8

Set: Increased Interleukin-17 Secretion MP:0008681
